Organism: Homo sapiens
Source: Probes & Drugs

Targets (6):
- MTOR (mechanistic target of rapamycin kinase): biochemical pActivity 5.67
- PIK3CA (phosphatidylinositol-4,5-bisphosphate 3-kinase catalytic subunit alpha): biochemical pActivity 8.05
- PIK3CB (phosphatidylinositol-4,5-bisphosphate 3-kinase catalytic subunit beta): cellular pActivity 6.58
- PIK3CD (phosphatidylinositol-4,5-bisphosphate 3-kinase catalytic subunit delta): cellular pActivity 6.71
- PIK3CG (phosphatidylinositol-4,5-bisphosphate 3-kinase catalytic subunit gamma): biochemical pActivity 6.79
- PIK3R1 (phosphoinositide-3-kinase regulatory subunit 1): biochemical pActivity 8.05

Compound: PD134381
